# regulation of postsynapse assembly

Organism: Rattus norvegicus
Source: Gene Ontology annotations
Aspect: biological process
Evidence codes: EXP inferred from experiment; IBA biological aspect of ancestor; IDA direct assay; IEA electronic annotation; IEP expression pattern; IMP mutant phenotype; ISO sequence orthology

Any process that modulates the frequency, rate or extent of postsynapse assembly, the aggregation, arrangement and bonding together of a set of components to form a postsynapse.

Genes annotated directly (23):
- Sigmar1 (sigma non-opioid intracellular receptor 1): involved in, IDA (occurs in glutamatergic synapse; occurs in hippocampal formation) PMID:20018732; IMP (occurs in glutamatergic synapse; occurs in hippocampal formation) PMID:20018732
- Pcdh7 (protocadherin 7): involved in, IDA (occurs in glutamatergic synapse; occurs in hippocampal formation) PMID:32616769; IMP (occurs in glutamatergic synapse; occurs in hippocampal formation) PMID:32616769
- Dock4 (dedicator of cytokinesis 4): involved in, IDA (occurs in glutamatergic synapse; occurs in hippocampal formation) PMID:23536706; IMP (occurs in glutamatergic synapse; occurs in hippocampal formation) PMID:23536706
- Pdlim5 (PDZ and LIM domain 5): involved in, IDA (occurs in glutamatergic synapse; occurs in hippocampal formation) PMID:19900557; IMP (occurs in glutamatergic synapse; occurs in hippocampal formation) PMID:19900557
- Numb (NUMB, endocytic adaptor protein): involved in, IDA (occurs in glutamatergic synapse; occurs in hippocampal formation) PMID:16394100; IMP (occurs in glutamatergic synapse; occurs in hippocampal formation) PMID:16394100; IEA
- Senp1 (SUMO specific peptidase 1): involved in, IDA (occurs in glutamatergic synapse; occurs in hippocampal formation) PMID:29425794; IMP (occurs in glutamatergic synapse; occurs in hippocampal formation) PMID:29425794
- Nckipsd (NCK interacting protein with SH3 domain): involved in, IDA (occurs in glutamatergic synapse; occurs in hippocampal formation) PMID:23342115; IMP (occurs in glutamatergic synapse; occurs in hippocampal formation) PMID:23342115
- Samd4a (sterile alpha motif domain containing 4A): involved in, IDA (occurs in glutamatergic synapse; occurs in hippocampal formation) PMID:22201125; IEP (occurs in glutamatergic synapse; occurs in hippocampal formation) PMID:22201125
- Ptpn1 (protein tyrosine phosphatase, non-receptor type 1): involved in, IDA (occurs in glutamatergic synapse; occurs in hippocampal formation) PMID:22844492; IMP (occurs in glutamatergic synapse; occurs in hippocampal formation) PMID:22844492
- Lzts3 (leucine zipper tumor suppressor family member 3): involved in, IDA (occurs in glutamatergic synapse; occurs in hippocampal formation) PMID:27252646; IMP (occurs in glutamatergic synapse; occurs in hippocampal formation) PMID:27252646
- Numbl (NUMB-like, endocytic adaptor protein): involved in, IDA (occurs in glutamatergic synapse; occurs in hippocampal formation) PMID:16394100; IMP (occurs in glutamatergic synapse; occurs in hippocampal formation) PMID:16394100; IEA
- Psd (pleckstrin and Sec7 domain containing): involved in, IDA (occurs in hippocampal formation) PMID:16672654; IMP (occurs in hippocampal formation) PMID:16672654
- Cpeb3 (cytoplasmic polyadenylation element binding protein 3): involved in, IBA; ISO
- Flrt2 (fibronectin leucine rich transmembrane protein 2): involved in, IDA (occurs in hippocampal formation) PMID:29983322; IMP (occurs in hippocampal formation) PMID:29983322
- Iqgap1 (IQ motif containing GTPase activating protein 1): involved in, IDA (occurs in hippocampal formation) PMID:23441206; IMP (occurs in hippocampal formation) PMID:23441206
- Arhgap12 (Rho GTPase activating protein 12): involved in, IDA (occurs in glutamatergic synapse; occurs in hippocampal formation) PMID:26854232; IMP (occurs in glutamatergic synapse; occurs in hippocampal formation) PMID:26854232
- Palm (paralemmin): involved in, IDA (occurs in glutamatergic synapse; occurs in hippocampal formation) PMID:18287537; IMP (occurs in glutamatergic synapse; occurs in hippocampal formation) PMID:18287537
- Trim47 (tripartite motif-containing 47): involved in, IDA (occurs in glutamatergic synapse; occurs in hippocampal formation) PMID:36211980; IMP (occurs in glutamatergic synapse; occurs in hippocampal formation) PMID:36211980
- Dpysl2 (dihydropyrimidinase-like 2): involved in, IDA (occurs in glutamatergic synapse; occurs in hippocampal formation) PMID:29425794; IMP (occurs in glutamatergic synapse; occurs in hippocampal formation) PMID:29425794
- Syndig1 (synapse differentiation inducing 1): involved in, EXP (occurs in glutamatergic synapse; occurs in hippocampal formation) PMID:20152115; IDA (occurs in glutamatergic synapse; occurs in hippocampal formation) PMID:20152115; IMP (occurs in glutamatergic synapse; occurs in hippocampal formation) PMID:20152115
- Slc12a5 (solute carrier family 12 member 5): involved in, IDA (occurs in hippocampal formation) PMID:18093524; IMP (occurs in hippocampal formation) PMID:18093524
- Pum2 (pumilio RNA-binding family member 2): involved in, IDA PMID:20133610; IMP PMID:20133610
- Elmo1 (engulfment and cell motility 1): involved in, IDA (occurs in glutamatergic synapse; occurs in hippocampal formation) PMID:21900250; IMP (occurs in glutamatergic synapse; occurs in hippocampal formation) PMID:21900250

Genes annotated directly: involved in, ISO (29):
Afdn, Arhgap33, Asic1, Asic2, Carmil3, Cc2d1a, Chmp2a, Crmp1, Cyfip2, Dclk1, Dcx, Dock1, Dock10, Fam107a, Gna13, Htr4, Mark1, Nae1, Nectin3, Nrxn2, Rac1, Rhog, Rtn4, Rtn4r, S1pr2,
Srgap3, Ube2m, Usp9x, Zdhhc8

Genes annotated directly: involved in, IEA; ISO (11):
Arhgef15, Lrp4, Lzts1, Map1b, Nedd8, Neurl1, Ppp1r9b, Rac3, Sema4c, Ube3b, Vps35

Identifier: GO:0150052
Parent terms: is a regulation of synapse assembly; is a regulation of postsynapse organization
Regulates: regulates postsynapse assembly
